Gene list: rectal disease
Species: Homo sapiens
Database: Harmonizome dataset DISEASES Text-mining Gene-Disease Association Evidence Scores
Set type: disease
Association: gene-disease associations from automated text-mining of biomedical literature
Measurement: association by text-mining

Genes (153):
APOLD1 KLK3 ITGA2 PLEK2 CD6 NXN ANKRD11 CAMKV NMUR2 CD4 FREM1 TADA3 RAPH1 ARHGEF16 ALAS1 SLC10A2 NAA50 DYM TAGAP SUCLG1 STK10 PITX1 CD68 CAMP ASMT
EFEMP2 SAMM50 GSAP LAX1 MPO ADH7 LTF PATE1 FLNA DYNLRB1 TNF HDGF CD79A PLAU SEMA4D NOD2 EPX PLCH2 ALDH3A1 IRX2-DT MED28 FBLN1 FBLN5 OPRL1 EFEMP1
ADH1A CFTR CRP CXCL8 SNRPD1 EED ALB ADH4 DYNLT1 CRYGD DHX9 PPP4C TLR6 P2RY2 TNFRSF21 CEACAM8 ELAVL3 TGFB2 KNTC1 BMPR1A DNAJB1 TOX PER1 MMP8 KLRD1
NCOA1 GNAQ S100A12 CHRFAM7A MTRR COL3A1 LYZ NOS1 A1BG MRAP TCN2 SERPIND1 TNFRSF18 CCNA2 NDUFA5 WDFY2 CELA1 ADH1B FUT2 CELA3B NDUFS7 ITGAE PRL OR10T2 BMPR2
LARS1 GPANK1 PLA2G2A FBL GATA4 PYY GNA11 RAG2 TGFB3 LCT ALDH2 FBLL1 ACE2 LDHA IRF6 GLUL RELA GAA CYGB FHIT NELFCD RNASE3 ATP12A ATP4A PDE5A
PLG TLR1 ADM PTEN PRRC2A IDH2 THBD HBA1 IL1B SCN8A HSD11B1 AHR TYMS HBA2 CSF2 ANG NOS3 NDUFS4 CFP IDH1 TBX1 NOS2 HLA-DRB4 TLR9 HLA-E
MMP7 ATM HLA-DRB5
